thrombocytosis
Homo sapiens, Alliance of Genome Resources disease annotations

A blood platelet disease that is characterized by the presence of high platelet counts in the blood.

Identifier: DOID:2228
Synonyms: thrombocythaemia; thrombocythemia; thrombocythemias; thrombocytoses
Parent terms: is a myeloid neoplasm; is a blood platelet disease
Child terms with annotated genes: essential thrombocythemia (11)
Evidence codes: IAGP association of genotype and phenotype; IDA direct assay; IEA electronic annotation; IEP expression pattern

Associated genes (6):
- CALR (calreticulin): implicated, IAGP PMID:26608331
- CPB2 (carboxypeptidase B2): marker, IEP PMID:16244771
- IL1B (interleukin 1 beta): implicated, IDA PMID:2265245
- JAK2 (Janus kinase 2): implicated via orthology, IEA based on Jak2 (Rno) | implicated, IAGP PMID:15781101; IAGP PMID:22467227; IAGP PMID:24398328; 1 more
- MPL (MPL proto-oncogene, thrombopoietin receptor): implicated, IAGP PMID:19036112; IAGP
- THPO (thrombopoietin): implicated, IAGP PMID:9694695

Further genes annotated to more specific terms (7):
CD36 CD40LG ELANE MYB SH2B3 VCAM1 VWF
